GO term: regulation of protein ubiquitination
Species: Gallus gallus
Database: Gene Ontology annotations
Description: Any process that modulates the frequency, rate or extent of the addition of ubiquitin groups to a protein.
Identifier: GO:0031396
Parent terms: is a regulation of protein modification by small protein conjugation or removal
Regulates: regulates protein ubiquitination
Child terms with annotated genes: negative regulation of protein ubiquitination (32); positive regulation of protein ubiquitination (40); regulation of protein autoubiquitination (3); regulation of protein monoubiquitination (3); regulation of protein polyubiquitination (8)
Aspect: biological process
Evidence codes: IEA electronic annotation

Genes annotated directly: involved in, IEA (8):
A0A8V0XAB0 CTNNB1 DNAJB2 PINK1 UBQLN1 HSP90AB1 PARK2 MTBP

Further genes annotated to more specific terms (69):
A0A8V0XYT9, AMER1, AXIN1, BAG2, BAG5, BIRC2, BIRC7, BIRC8, BMI1, C1orf106, CAV1, CDK5RAP3, CEP63, CEP78, CHP1, COMMD1, CRY1, CUL3, DNAJA1, FAM107A, FANCI, FANCM, FBXO33, FBXW7, GN3L,
HDAC3, HDAC8, HSF2, HSPA5, IVNS1ABP, KCTD10, KLHL40, LAPTM5, LRRK2, MAD2L2, MINAR1, MTA1, MYCBP2, N4BP1, NXN, OGT, PARK7, PAXIP1, PDCD6, PEF1, PINX1, PRICKLE1, PRKCE, PRMT3, PSMD10,
PTPN22, RBX1, SENP2, SH3RF2, SPOPL, SPRTN, SPRY2, SPSB4, SQSTM1, STUB1, SVBP, TBC1D7, TCF25, TNFAIP3, UBE3A, UFL1, USP4, WFS1, WNK1
